GO0004222 metalloendopeptidase activity
Rattus norvegicus, miEAA, miRWalk GO mature

microRNAs (7):
rno-miR-125a-5p, rno-miR-132-3p, rno-miR-290, rno-miR-292-5p, rno-miR-29b-3p, rno-miR-338-3p, rno-miR-664-3p
